Gene set: Susceptibility to infection due to TYK2 deficiency ORPHA:331226
Species: Homo sapiens
Database: Enrichr library Orphanet Augmented 2021
Set type: genes associated with a disease
Resource: http://www.orphadata.org/

Genes (101):
- ABCA7 (ATP binding cassette subfamily A member 7)
- AC093162
- ADAM8 (ADAM metallopeptidase domain 8)
- AGER (advanced glycosylation end-product specific receptor)
- ANAPC2 (anaphase promoting complex subunit 2)
- ANKRD13D (ankyrin repeat domain 13D)
- AP5B1 (adaptor related protein complex 5 subunit beta 1)
- AP5Z1 (adaptor related protein complex 5 subunit zeta 1)
- ARAP1 (ArfGAP with RhoGAP domain, ankyrin repeat and PH domain 1)
- ARHGAP27 (Rho GTPase activating protein 27)
- ARHGAP4 (Rho GTPase activating protein 4)
- ARHGAP45 (Rho GTPase activating protein 45)
- ARHGEF1 (Rho guanine nucleotide exchange factor 1)
- ARID5A (AT-rich interaction domain 5A)
- ARRDC1 (arrestin domain containing 1)
- ARSA (arylsulfatase A)
- ATG16L2 (autophagy related 16 like 2)
- ATG2A (autophagy related 2A)
- ATP13A1 (ATPase 13A1)
- CARD9 (caspase recruitment domain family member 9)
- CCDC88B (coiled-coil and HOOK domain protein 88B)
- CLASRP (CLK4 associating serine/arginine rich protein)
- CORO7 (coronin 7)
- CRTC2 (CREB regulated transcription coactivator 2)
- CSK (C-terminal Src kinase)
- CYBC1 (cytochrome b-245 chaperone 1)
- DCAF15 (DDB1 and CUL4 associated factor 15)
- DENND4B (DENN domain containing 4B)
- DGKQ (diacylglycerol kinase theta)
- DNM2 (dynamin 2)
- EHBP1L1 (EH domain binding protein 1 like 1)
- ELL (elongation factor for RNA polymerase II)
- EML3 (EMAP like 3)
- FBRS (fibrosin)
- FMNL1 (formin like 1)
- GAK (cyclin G associated kinase)
- GLI4 (GLI family zinc finger 4)
- GMIP (GEM interacting protein)
- GRK2 (G protein-coupled receptor kinase 2)
- HDAC10 (histone deacetylase 10)
- HEXD (hexosaminidase D)
- ICAM3 (intercellular adhesion molecule 3)
- IKBKG (inhibitor of nuclear factor kappa B kinase regulatory subunit gamma)
- IRF3 (interferon regulatory factor 3)
- IRF7 (interferon regulatory factor 7)
- LIME1 (Lck interacting transmembrane adaptor 1)
- LMF2 (lipase maturation factor 2)
- LRCH4 (leucine rich repeats and calponin homology domain containing 4)
- MAN2B1 (mannosidase alpha class 2B member 1)
- MAN2C1 (mannosidase alpha class 2C member 1)
- MAP3K11 (mitogen-activated protein kinase kinase kinase 11)
- MOB3A (MOB kinase activator 3A)
- MYO9B (myosin IXB)
- NADK (NAD kinase)
- NBEAL2 (neurobeachin like 2)
- NDOR1 (NADPH dependent diflavin oxidoreductase 1)
- NFKB2 (nuclear factor kappa B subunit 2)
- OGFR (opioid growth factor receptor)
- PARP10 (poly(ADP-ribose) polymerase family member 10)
- PGGHG (protein-glucosylgalactosylhydroxylysine glucosidase)
- PNKP (polynucleotide kinase 3'-phosphatase)
- PNPLA6 (patatin like domain 6, lysophospholipase)
- POLM (DNA polymerase mu)
- PPP1R12C (protein phosphatase 1 regulatory subunit 12C)
- PPP6R1 (protein phosphatase 6 regulatory subunit 1)
- PRKD2 (protein kinase D2)
- PRR14 (proline rich 14)
- RELT (RELT TNF receptor)
- RNF166 (ring finger protein 166)
- RNF31 (ring finger protein 31)
- RNPEPL1 (arginyl aminopeptidase like 1)
- SAP25 (Sin3A associated protein 25)
- SBNO2 (strawberry notch homolog 2)
- SELENOO (selenoprotein O)
- SHKBP1 (SH3KBP1 binding protein 1)
- SIPA1 (signal-induced proliferation-associated 1)
- SIRT7 (sirtuin 7)
- SLC12A9 (solute carrier family 12 member 9)
- STK11IP (serine/threonine kinase 11 interacting protein)
- SUN2 (Sad1 and UNC84 domain containing 2)
- TAFAZZIN (tafazzin, phospholipid-lysophospholipid transacylase)
- TCIRG1 (T cell immune regulator 1, ATPase H+ transporting V0 subunit a3)
- TEKTIP1 (tektin bundle interacting protein 1)
- TEPSIN (TEPSIN adaptor related protein complex 4 accessory protein)
- TMEM175 (transmembrane protein 175)
- TMEM259 (transmembrane protein 259)
- TMEM86B (transmembrane protein 86B)
- TRABD (TraB domain containing)
- TRADD (TNFRSF1A associated via death domain)
- TRAPPC14 (trafficking protein particle complex subunit 14)
- TSC22D4 (TSC22 domain family member 4)
- TUBGCP6 (tubulin gamma complex component 6)
- TYK2 (tyrosine kinase 2)
- USP20 (ubiquitin specific peptidase 20)
- WAS (WASP actin nucleation promoting factor)
- WDR81 (WD repeat domain 81)
- YJU2B (YJU2 splicing factor homolog B)
- ZBTB48 (zinc finger and BTB domain containing 48)
- ZGPAT (zinc finger CCCH-type and G-patch domain containing)
- ZNF276 (zinc finger protein 276)
- ZNF335 (zinc finger protein 335)
